Hepatic steatosis
Homo sapiens, Human Phenotype Ontology gene annotations

Steatosis is a term used to denote lipid accumulation within hepatocytes.

Identifier: HP:0001397
Synonyms: Fatty infiltration of liver; Fatty liver; Liver steatosis; Steatosis
Parent terms: is a Lipid accumulation in hepatocytes
Child terms with annotated genes: Macrovesicular hepatic steatosis (18); Microvesicular hepatic steatosis (23); Diffuse hepatic steatosis (4); Acute hepatic steatosis (2)

Genes with this phenotype in their diseases (157):
- SLC25A13: citrullinemia, type II, adult-onset (OMIM:603471, 17/19); Neonatal intrahepatic cholestasis due to citrin deficiency (ORPHA:247598, frequent); Citrullinemia type II (ORPHA:247585, very frequent)
- NFS1: combined oxidative phosphorylation deficiency 52 (OMIM:619386, 2/2)
- VMA12: TMEM199-CDG (OMIM:616829, 5/5)
- MMP23B: 1p36 deletion syndrome (ORPHA:1606, occasional)
- HNF1B: HNF1B-related autosomal dominant tubulointerstitial kidney disease (ORPHA:93111, occasional)
- PRKCZ: 1p36 deletion syndrome (ORPHA:1606, occasional)
- PNPLA2 (patatin like domain 2, triacylglycerol lipase): neutral lipid storage myopathy (OMIM:610717); Neutral lipid storage disease with myopathy (ORPHA:98908, frequent)
- GNB2: neurodevelopmental disorder with hypotonia and dysmorphic facies (OMIM:619503, 1/12)
- CYP19A1: Aromatase deficiency (ORPHA:91, frequent)
- WAS: Wiskott-Aldrich syndrome (OMIM:301000, 1/1)
- IFT172: Bardet-Biedl syndrome (ORPHA:110, occasional)
- IARS1 (isoleucyl-tRNA synthetase 1): growth retardation, intellectual developmental disorder, hypotonia, and hepatopathy (OMIM:617093, 2/3); Growth delay-intellectual disability-hepatopathy syndrome (ORPHA:541423, frequent)
- BBS1 (Bardet-Biedl syndrome 1): Bardet-Biedl syndrome (ORPHA:110, occasional)
- DPM1: DPM1-CDG (ORPHA:79322, occasional)
- ACADVL: very long chain acyl-CoA dehydrogenase deficiency (OMIM:201475, 2/2)
- CPT2: Carnitine palmitoyl transferase II deficiency, severe infantile form (ORPHA:228305, occasional); Carnitine palmitoyl transferase II deficiency, neonatal form (ORPHA:228308, occasional)
- HMGCS2: 3-hydroxy-3-methylglutaryl-CoA synthase deficiency (OMIM:605911, 4/5)
- GNAS: Cushing syndrome due to bilateral macronodular adrenocortical disease (ORPHA:189427, occasional)
- FBP1: Fructose-1,6-bisphosphatase deficiency (ORPHA:348, occasional)
- AKR1D1: Congenital bile acid synthesis defect type 2 (ORPHA:79303, frequent)
- POLR3A: Wiedemann-Rautenstrauch syndrome (ORPHA:3455, frequent)
- ABCG8: Homozygous familial hypercholesterolemia (ORPHA:391665, frequent)
- PDPN (podoplanin): 1p36 deletion syndrome (ORPHA:1606, occasional)
- SUCLG1: Fatal infantile lactic acidosis with methylmalonic aciduria (ORPHA:17, frequent)
- ATP6AP1: immunodeficiency 47 (OMIM:300972, 5/10)
- CYP7A1: Hypercholesterolemia due to cholesterol 7alpha-hydroxylase deficiency (ORPHA:209902, very frequent)
- LARS1: infantile liver failure syndrome 1 (OMIM:615438)
- FARSA: Rajab interstitial lung disease with brain calcifications 2 (OMIM:619013, 1/1)
- PSMD12: Stankiewicz-Isidor syndrome (OMIM:617516, 1/1)
- SDCCAG8: Bardet-Biedl syndrome (ORPHA:110, occasional)
- HSPG2: 1p36 deletion syndrome (ORPHA:1606, occasional)
- CASZ1: 1p36 deletion syndrome (ORPHA:1606, occasional)
- ZPR1: growth restriction, hypoplastic kidneys, alopecia, and distinctive facies (OMIM:619321, 3/4)
- BLM: Bloom syndrome (OMIM:210900, 1/1)
- DDOST: DDOST-CDG (ORPHA:300536, very frequent)
- ATP7B: Wilson disease (ORPHA:905, very frequent); Wilson disease (OMIM:277900, 1/1)
- BBS12 (Bardet-Biedl syndrome 12): Bardet-Biedl syndrome (ORPHA:110, occasional)
- LRPPRC (leucine rich pentatricopeptide repeat containing): Congenital lactic acidosis, Saguenay-Lac-Saint-Jean type (ORPHA:70472, frequent)
- LIPA: lysosomal acid lipase deficiency (OMIM:278000, 3/3)
- HSD17B4: d-bifunctional protein deficiency (OMIM:261515, 5/23)
- ACSL5: diarrhea 13 (OMIM:620357, 5/5)
- CAV1: congenital generalized lipodystrophy type 3 (OMIM:612526)
- ABHD5: Dorfman-Chanarin disease (OMIM:275630); Neutral lipid storage disease with ichthyosis (ORPHA:98907, frequent)
- XRCC4 (X-ray repair cross complementing 4): Microcephalic primordial dwarfism-insulin resistance syndrome (ORPHA:436182, very frequent)
- KDM1A: Cushing syndrome due to bilateral macronodular adrenocortical disease (ORPHA:189427, occasional)
- BBS10: Bardet-Biedl syndrome (ORPHA:110, occasional)
- MPV17: Charcot-Marie-Tooth disease, axonal, type 2EE (OMIM:618400, 4/11); mitochondrial DNA depletion syndrome 6 (hepatocerebral type) (OMIM:256810, 16/23)
- DEF6: immunodeficiency 87 and autoimmunity (OMIM:619573, 1/3)
- BCS1L: mitochondrial complex III deficiency nuclear type 1 (OMIM:124000, 1/2); GRACILE syndrome (ORPHA:53693, very frequent)
- SLC37A4 (solute carrier family 37 member 4): Glycogen storage disease due to glucose-6-phosphatase deficiency type Ib (ORPHA:79259, frequent); congenital disorder of glycosylation, type IIw (OMIM:619525, 1/1)
- IFT74: Bardet-Biedl syndrome (ORPHA:110, occasional)
- TAFAZZIN: Barth syndrome (ORPHA:111, occasional)
- FARSB: Rajab interstitial lung disease with brain calcifications 1 (OMIM:613658, 1/1)
- RERE: 1p36 deletion syndrome (ORPHA:1606, occasional)
- RINT1 (RAD50 interactor 1): infantile liver failure syndrome 3 (OMIM:618641, 2/3)
- VCP: Inclusion body myopathy with Paget disease of bone and frontotemporal dementia (ORPHA:52430, occasional)
- MTTP: Abetalipoproteinemia (ORPHA:14, occasional)
- RMND1: combined oxidative phosphorylation defect type 11 (OMIM:614922)
- POLD1: mandibular hypoplasia-deafness-progeroid syndrome (OMIM:615381, 2/3)
- APOB: Homozygous familial hypercholesterolemia (ORPHA:391665, frequent)
- LDLRAP1: Homozygous familial hypercholesterolemia (ORPHA:391665, frequent)
- HEPACAM: Macrocephaly-intellectual disability-autism syndrome (ORPHA:210548, very rare)
- PRDM16: 1p36 deletion syndrome (ORPHA:1606, occasional)
- LMNA: Familial partial lipodystrophy, Köbberling type (ORPHA:79084, frequent); familial partial lipodystrophy, Dunnigan type (OMIM:151660, 87/108); Atypical Werner syndrome (ORPHA:79474, very frequent); 2 more
- ARL6: Bardet-Biedl syndrome (ORPHA:110, occasional)
- PMM2: PMM2-congenital disorder of glycosylation (OMIM:212065)
- PLAAT3: lipodystrophy, familial partial, type 9 (OMIM:620683, 7/7)
- ACADM: medium chain acyl-CoA dehydrogenase deficiency (OMIM:201450); Medium chain acyl-CoA dehydrogenase deficiency (ORPHA:42, occasional)
- GABRD: 1p36 deletion syndrome (ORPHA:1606, occasional)
- DNM1L: encephalopathy, lethal, due to defective mitochondrial peroxisomal fission 1 (OMIM:614388, 1/1)
- TKFC (triokinase and FMN cyclase): triokinase and FMN cyclase deficiency syndrome (OMIM:618805, 1/4)
- CAVIN1: congenital generalized lipodystrophy type 4 (OMIM:613327, 1/3)
- ETFA: multiple acyl-CoA dehydrogenase deficiency (OMIM:231680)
- CLPB: 3-methylglutaconic aciduria-neonatal cataract-neurologic involvement-congenital neutropenia syndrome (ORPHA:445038, occasional); 3-methylglutaconic aciduria, type VIIB (OMIM:616271, 1/5)
- HNRNPA1 (heterogeneous nuclear ribonucleoprotein A1): Inclusion body myopathy with Paget disease of bone and frontotemporal dementia (ORPHA:52430, occasional)
- MARS1: severe early-onset pulmonary alveolar proteinosis due to MARS deficiency (OMIM:615486, 6/30)
- PPARG: PPARG-related familial partial lipodystrophy (ORPHA:79083, occasional); PPARG-related familial partial lipodystrophy (OMIM:604367)
- PCSK9: Homozygous familial hypercholesterolemia (ORPHA:391665, frequent)
- MKS1: Bardet-Biedl syndrome (ORPHA:110, occasional)
- ACADS: Short chain acyl-CoA dehydrogenase deficiency (ORPHA:26792, occasional)
- PHKG2: Glycogen storage disease due to liver phosphorylase kinase deficiency (ORPHA:264580, occasional)
- SGSM3: autosomal recessive intellectual developmental disorder 84 (OMIM:620401, 1/1)
- PIGA: multiple congenital anomalies-hypotonia-seizures syndrome 2 (OMIM:300868, 1/1)
- SPTBN1: developmental delay, impaired speech, and behavioral abnormalities (OMIM:619475, 1/29)
- BBS9: Bardet-Biedl syndrome (ORPHA:110, occasional)
- BBIP1: Bardet-Biedl syndrome (ORPHA:110, occasional)
- MRPL3: combined oxidative phosphorylation defect type 9 (OMIM:614582, 1/1)
- PLIN1: PLIN1-related familial partial lipodystrophy (OMIM:613877, 2/3); PLIN1-related familial partial lipodystrophy (ORPHA:280356, obligate)
- PTEN: Macrocephaly-intellectual disability-autism syndrome (ORPHA:210548, very rare)
- DHCR7 (7-dehydrocholesterol reductase): Smith-Lemli-Opitz syndrome (OMIM:270400, 1/1)
- GUK1: mitochondrial DNA depletion syndrome-21 (OMIM:621071, 1/1)
- WDPCP: Bardet-Biedl syndrome (ORPHA:110, occasional)
- KCNAB2: 1p36 deletion syndrome (ORPHA:1606, occasional)
- CPT1A: carnitine palmitoyl transferase 1A deficiency (OMIM:255120)
- UBE4B: 1p36 deletion syndrome (ORPHA:1606, occasional)
- DGUOK: mitochondrial DNA depletion syndrome 3 (hepatocerebral type) (OMIM:251880)
- HADH: 3-hydroxyacyl-CoA dehydrogenase deficiency (OMIM:231530); Hyperinsulinism due to short chain 3-hydroxylacyl-CoA dehydrogenase deficiency (ORPHA:71212, very frequent)
- ARMC5: Cushing syndrome due to bilateral macronodular adrenocortical disease (ORPHA:189427, occasional)
- BBS4: Bardet-Biedl syndrome (ORPHA:110, occasional)
- ACAD9: Acyl-CoA dehydrogenase 9 deficiency (ORPHA:99901, frequent)
- NSMCE2: Seckel syndrome 10 (OMIM:617253, 2/2); Microcephalic primordial dwarfism-insulin resistance syndrome (ORPHA:436182, very frequent)
- ETFDH: multiple acyl-CoA dehydrogenase deficiency (OMIM:231680)
- TARS2: combined oxidative phosphorylation defect type 21 (OMIM:615918)
- TBX1: DiGeorge syndrome (OMIM:188400, 5/78)
- PCYT1A: Congenital Generalized Lipodystrophy Type 5 (OMIM:620680, 2/2)
- FOCAD: liver disease, severe congenital (OMIM:619991, 3/14)
- ABCG5 (ATP binding cassette subfamily G member 5): Homozygous familial hypercholesterolemia (ORPHA:391665, frequent)
- LDLR: Homozygous familial hypercholesterolemia (ORPHA:391665, frequent)
- LMNB2: Acquired partial lipodystrophy (ORPHA:79087, occasional); lipodystrophy, partial, acquired, susceptibility to (OMIM:608709, 1/1)
- NPHP1 (nephrocystin 1): Bardet-Biedl syndrome (ORPHA:110, occasional)
- SLC25A20: carnitine-acylcarnitine translocase deficiency (OMIM:212138, 1/1)
- SCLT1: Bardet-Biedl syndrome (ORPHA:110, occasional)
- APOE: Dysbetalipoproteinemia (ORPHA:412, frequent)
- CBS: classic homocystinuria (OMIM:236200)
- ALMS1: Alstrom syndrome (OMIM:203800); Alström syndrome (ORPHA:64, occasional)
- BBS2: Bardet-Biedl syndrome (ORPHA:110, occasional)
- TRAPPC11: autosomal recessive limb-girdle muscular dystrophy type R18 (OMIM:615356, occasional); TRAPPC11-related limb-girdle muscular dystrophy R18 (ORPHA:369840, occasional)
- KMT2B: intellectual developmental disorder, autosomal dominant 68 (OMIM:619934, 1/9)
- SCO1: mitochondrial complex IV deficiency, nuclear type 4 (OMIM:619048, 1/1)
- PSKH1: cholestasis, progressive familial intrahepatic, 13 (OMIM:620962, 1/1)
- SLC40A1: hemochromatosis type 4 (OMIM:606069, 3/11)
- PCK1: phosphoenolpyruvate carboxykinase deficiency, cytosolic (OMIM:261680); Phosphoenolpyruvate carboxykinase deficiency (ORPHA:2880, occasional)
- CFAP418: Bardet-Biedl syndrome (ORPHA:110, occasional)
- LIPE: LIPE-related familial partial lipodystrophy (ORPHA:435660, very frequent); LIPE-related familial partial lipodystrophy (OMIM:615980, 1/3)
- ADK: adenosine kinase deficiency (OMIM:614300, 1/5)
- ALDOB: hereditary fructose intolerance (OMIM:229600)
- AGPAT2: congenital generalized lipodystrophy type 1 (OMIM:608594)
- CEP290: Bardet-Biedl syndrome (ORPHA:110, occasional)
- TTC8: Bardet-Biedl syndrome (ORPHA:110, occasional)
- PHKA2: Glycogen storage disease due to liver phosphorylase kinase deficiency (ORPHA:264580, occasional)
- BBS5 (Bardet-Biedl syndrome 5): Bardet-Biedl syndrome (ORPHA:110, occasional)
- CEP19 (centrosomal protein 19): obesity due to CEP19 deficiency (OMIM:615703, 11/11); Bardet-Biedl syndrome (ORPHA:110, occasional)
- YARS1 (tyrosyl-tRNA synthetase 1): neurologic, endocrine, and pancreatic disease, multisystem, infantile-onset 2 (OMIM:619418, 2/3)
- ETFB: multiple acyl-CoA dehydrogenase deficiency (OMIM:231680)
- SCAPER: Bardet-Biedl syndrome (ORPHA:110, occasional)
- LZTFL1: Bardet-Biedl syndrome (ORPHA:110, occasional)
- SKI: 1p36 deletion syndrome (ORPHA:1606, occasional)
- RNU7-1: Aicardi-Goutieres syndrome 9 (OMIM:619487, 2/16)
- BSCL2: Progressive encephalopathy-severe neurodegeneration-lipodystrophy syndrome (ORPHA:363400, frequent); congenital generalized lipodystrophy type 2 (OMIM:269700, 2/4)
- BBS7: Bardet-Biedl syndrome (ORPHA:110, occasional)
- SPEN: 1p36 deletion syndrome (ORPHA:1606, occasional)
- PGM1: PGM1-congenital disorder of glycosylation (OMIM:614921, 9/30)
- MRPS7: combined oxidative phosphorylation deficiency 34 (OMIM:617872, 2/2)
- COX15: cardioencephalomyopathy, fatal infantile, due to cytochrome c oxidase deficiency 2 (OMIM:615119)
- HNRNPA2B1: Inclusion body myopathy with Paget disease of bone and frontotemporal dementia (ORPHA:52430, occasional)
- PTRH2: neurologic, endocrine, and pancreatic disease, multisystem, infantile-onset 1 (OMIM:616263, 2/2)
- IFT27: Bardet-Biedl syndrome 19 (OMIM:615996, 5/20); Bardet-Biedl syndrome (ORPHA:110, occasional)
- GPD1: transient infantile hypertriglyceridemia and hepatosteatosis (OMIM:614480, 2/2)
- MKKS: Bardet-Biedl syndrome (ORPHA:110, occasional)
- LUZP1: 1p36 deletion syndrome (ORPHA:1606, occasional)
- ATP6AP2: congenital disorder of glycosylation, type IIr (OMIM:301045)
- CIDEC: CIDEC-related familial partial lipodystrophy (OMIM:615238, 1/1); CIDEC-related familial partial lipodystrophy (ORPHA:435651, very frequent)
- PCK2 (phosphoenolpyruvate carboxykinase 2, mitochondrial): phosphoenolpyruvate carboxykinase deficiency, mitochondrial (OMIM:261650); Phosphoenolpyruvate carboxykinase deficiency (ORPHA:2880, occasional)
- AKT2: AKT2-related familial partial lipodystrophy (ORPHA:79085, very frequent)
- IFIH1: Aicardi-Goutieres syndrome 7 (OMIM:615846, 1/5)
- TRIM32: Bardet-Biedl syndrome (ORPHA:110, occasional)
- SAR1B: Chylomicron retention disease (ORPHA:71, occasional)

Further genes annotated to more specific terms (30):
- ACOX1 (acyl-CoA oxidase 1)
- CARS2 (cysteinyl-tRNA synthetase 2, mitochondrial)
- COA8 (cytochrome c oxidase assembly factor 8)
- DNAJC19 (DnaJ heat shock protein family (Hsp40) member C19)
- DOCK2 (dedicator of cytokinesis 2)
- EARS2 (glutamyl-tRNA synthetase 2, mitochondrial)
- HADHA (hydroxyacyl-CoA dehydrogenase trifunctional multienzyme complex subunit alpha)
- HADHB (hydroxyacyl-CoA dehydrogenase trifunctional multienzyme complex subunit beta)
- JKAMP (JNK1/MAPK8 associated membrane protein)
- LIG3 (DNA ligase 3)
- LYRM4 (LYR motif containing 4)
- MCCC1 (methylcrotonyl-CoA carboxylase subunit 1)
- MICOS13 (mitochondrial contact site and cristae organizing system subunit 13)
- MRPL44 (mitochondrial ribosomal protein L44)
- MTX2 (metaxin 2)
- NAA10 (N-alpha-acetyltransferase 10, NatA catalytic subunit)
- NDUFAF1 (NADH:ubiquinone oxidoreductase complex assembly factor 1)
- NEUROG3 (neurogenin 3)
- NGLY1 (N-glycanase 1)
- POLG (DNA polymerase gamma, catalytic subunit)
- POLG2 (DNA polymerase gamma 2, accessory subunit)
- RRM2B (ribonucleotide reductase regulatory TP53 inducible subunit M2B)
- SLC22A5 (solute carrier family 22 member 5)
- TFAM (transcription factor A, mitochondrial)
- TOMM7 (translocase of outer mitochondrial membrane 7)
- TRMU (tRNA mitochondrial 2-thiouridylase)
- TYMP (thymidine phosphorylase)
- UNC45A (unc-45 myosin chaperone A)
- VPS33A (VPS33A core subunit of CORVET and HOPS complexes)
- VPS4A (vacuolar protein sorting 4 homolog A)
